Organism: Danio rerio
Source: Gene Ontology annotations
Aspect: molecular function
Evidence codes: IBA biological aspect of ancestor; IDA direct assay; IEA electronic annotation

Genes annotated directly (4):
- esr2b: enables, IDA PMID:25106122; IDA PMID:31437548; IEA
- esr1: enables, IDA PMID:25106122; IDA PMID:31437548; IEA
- gper1: enables, IBA
- esr2a: enables, IDA PMID:25106122; IDA PMID:31437548; IEA

GO term: nuclear estrogen receptor activity
A nuclear receptor activity regulated by estrogen binding and modulating the transcription of specific gene sets transcribed by RNA polymerase II.
Identifier: GO:0030284
Parent terms: is a nuclear steroid receptor activity
